COPI-coated vesicle budding
Rattus norvegicus, Gene Ontology annotations

The evagination of a Golgi membrane, resulting in formation of a COPI-coated vesicle.

Identifier: GO:0035964
Synonyms: COPI vesicle budding
Parent terms: is a vesicle budding from membrane; part of Golgi vesicle transport
Child terms with annotated genes: COPI coating of Golgi vesicle (4)
Aspect: biological process
Evidence codes: ISO sequence orthology; ISS sequence or structural similarity

Genes annotated directly (2):
- Arf1 (ARF GTPase 1): involved in, ISO
- Tmed10 (transmembrane p24 trafficking protein 10): involved in, ISS; ISO

Further genes annotated to more specific terms (4):
- Arfgap2 (ARF GTPase activating protein 2)
- Arfgap3 (ARF GTPase activating protein 3)
- Gbf1 (golgi brefeldin A resistant guanine nucleotide exchange factor 1)
- Tmed9 (transmembrane p24 trafficking protein 9)
